Regulator: Dmrtc2 (doublesex and mab-3 related transcription factor like family C2)
Species: Mus musculus
Database: RegNetwork

Targets (8):
- Tfdp2 (transcription factor Dp 2)
- Nr3c1 (nuclear receptor subfamily 3, group C, member 1)
- Abtb1 (ankyrin repeat and BTB domain containing 1)
- Srebf2 (sterol regulatory element binding factor 2)
- Ivns1abp (influenza virus NS1A binding protein)
- Plagl2 (pleiomorphic adenoma gene-like 2)
- Mcm6 (minichromosome maintenance complex component 6)
- Otx2 (orthodenticle homeobox 2)
